zinc ion transmembrane transport (GO:0071577)
Homo sapiens, miEAA, GO Annotations indirect mature

microRNAs (402):
hsa-miR-1289, hsa-miR-3128, hsa-miR-450b-5p, hsa-miR-221-5p, hsa-miR-331-3p, hsa-miR-33b-5p, hsa-miR-6890-3p, hsa-miR-545-3p, hsa-miR-6841-5p, hsa-miR-3133, hsa-miR-214-3p, hsa-miR-548o-3p, hsa-miR-6886-3p, hsa-miR-650, hsa-miR-4755-5p, hsa-miR-4729, hsa-miR-378j, hsa-miR-6832-3p, hsa-miR-6845-5p, hsa-miR-4731-5p, hsa-miR-103a-3p, hsa-miR-6502-3p, hsa-miR-6851-5p, hsa-miR-497-5p, hsa-miR-616-5p,
hsa-miR-6787-3p, hsa-miR-4287, hsa-miR-6840-3p, hsa-miR-96-5p, hsa-miR-4537, hsa-miR-6862-5p, hsa-miR-582-5p, hsa-miR-6736-5p, hsa-miR-548h-3p, hsa-miR-1226-3p, hsa-miR-6778-3p, hsa-miR-889-5p, hsa-miR-142-3p, hsa-miR-3184-5p, hsa-miR-5682, hsa-miR-761, hsa-miR-151b, hsa-miR-5589-5p, hsa-miR-3196, hsa-miR-1305, hsa-miR-4747-3p, hsa-miR-1281, hsa-miR-371b-5p, hsa-miR-124-3p, hsa-miR-423-5p,
hsa-miR-1910-3p, hsa-miR-3943, hsa-miR-5006-3p, hsa-let-7b-5p, hsa-miR-2682-3p, hsa-miR-15a-5p, hsa-miR-548d-3p, hsa-miR-211-3p, hsa-miR-6788-3p, hsa-miR-215-5p, hsa-miR-539-5p, hsa-miR-3191-5p, hsa-miR-30c-5p, hsa-miR-4684-3p, hsa-miR-520f-5p, hsa-miR-7106-3p, hsa-miR-3674, hsa-miR-3689a-5p, hsa-miR-3667-3p, hsa-miR-1260b, hsa-miR-4645-3p, hsa-miR-635, hsa-miR-424-5p, hsa-miR-6742-3p, hsa-miR-510-3p,
hsa-miR-6889-3p, hsa-miR-193b-3p, hsa-miR-3681-3p, hsa-miR-3620-5p, hsa-miR-3646, hsa-miR-8080, hsa-miR-6720-5p, hsa-miR-5089-5p, hsa-miR-15b-5p, hsa-miR-4280, hsa-miR-6819-3p, hsa-miR-3934-3p, hsa-miR-324-5p, hsa-miR-4327, hsa-miR-373-5p, hsa-miR-508-5p, hsa-miR-877-5p, hsa-miR-938, hsa-miR-4685-3p, hsa-miR-144-3p, hsa-miR-542-3p, hsa-miR-548aa, hsa-miR-4291, hsa-miR-6511a-5p, hsa-miR-4539,
hsa-miR-410-3p, hsa-miR-4779, hsa-miR-519b-3p, hsa-miR-6810-3p, hsa-miR-4498, hsa-miR-192-5p, hsa-miR-3612, hsa-miR-6882-3p, hsa-miR-3945, hsa-miR-7703, hsa-miR-4684-5p, hsa-miR-6516-5p, hsa-miR-4768-5p, hsa-miR-4524b-3p, hsa-miR-361-5p, hsa-miR-93-5p, hsa-miR-9-5p, hsa-miR-1225-3p, hsa-miR-6747-3p, hsa-miR-642a-5p, hsa-miR-7851-3p, hsa-miR-632, hsa-miR-503-3p, hsa-miR-19b-2-5p, hsa-miR-6807-5p,
hsa-miR-623, hsa-miR-496, hsa-miR-665, hsa-miR-888-5p, hsa-miR-4640-5p, hsa-miR-6734-3p, hsa-miR-548ap-3p, hsa-miR-30c-1-3p, hsa-miR-5001-5p, hsa-miR-4441, hsa-miR-627-3p, hsa-miR-4780, hsa-miR-4782-5p, hsa-miR-423-3p, hsa-miR-4722-5p, hsa-miR-634, hsa-miR-3619-5p, hsa-miR-1587, hsa-miR-6839-5p, hsa-miR-148b-3p, hsa-miR-548z, hsa-miR-128-1-5p, hsa-miR-432-3p, hsa-miR-4652-3p, hsa-miR-155-5p,
hsa-miR-5584-5p, hsa-miR-4253, hsa-miR-548aw, hsa-miR-3127-5p, hsa-miR-130b-5p, hsa-miR-133a-5p, hsa-miR-3180-3p, hsa-miR-7705, hsa-miR-203a-3p, hsa-miR-4695-5p, hsa-miR-4474-3p, hsa-miR-4720-5p, hsa-miR-1827, hsa-miR-7-5p, hsa-miR-205-5p, hsa-miR-4478, hsa-miR-1233-3p, hsa-miR-137-3p, hsa-miR-16-5p, hsa-miR-4799-3p, hsa-miR-6811-5p, hsa-miR-187-5p, hsa-miR-4668-5p, hsa-miR-3689f, hsa-miR-655-5p,
hsa-miR-3140-5p, hsa-miR-4492, hsa-miR-18a-3p, hsa-miR-6749-3p, hsa-miR-216a-3p, hsa-miR-5689, hsa-miR-324-3p, hsa-miR-3117-5p, hsa-miR-6715b-3p, hsa-miR-128-3p, hsa-miR-106b-5p, hsa-miR-377-3p, hsa-miR-3180, hsa-miR-485-5p, hsa-miR-3689b-5p, hsa-miR-4662a-5p, hsa-miR-4766-5p, hsa-miR-4726-5p, hsa-miR-340-5p, hsa-miR-6506-5p, hsa-miR-1178-3p, hsa-miR-557, hsa-miR-6776-3p, hsa-miR-6165, hsa-miR-335-3p,
hsa-miR-6762-5p, hsa-miR-4515, hsa-miR-6858-3p, hsa-miR-6754-5p, hsa-miR-1229-3p, hsa-miR-4784, hsa-miR-6871-3p, hsa-miR-4781-3p, hsa-miR-4469, hsa-miR-615-3p, hsa-miR-135b-5p, hsa-miR-5571-5p, hsa-miR-4252, hsa-miR-4424, hsa-miR-346, hsa-miR-6134, hsa-miR-1323, hsa-miR-4534, hsa-miR-527, hsa-miR-2052, hsa-miR-20a-5p, hsa-miR-2276-5p, hsa-miR-3929, hsa-miR-6511b-5p, hsa-miR-29c-3p,
hsa-miR-122b-5p, hsa-miR-25-3p, hsa-miR-302a-5p, hsa-miR-8485, hsa-miR-6512-3p, hsa-miR-195-5p, hsa-miR-6780b-3p, hsa-miR-3680-3p, hsa-miR-128-2-5p, hsa-miR-591, hsa-miR-29a-3p, hsa-miR-4485-5p, hsa-miR-455-3p, hsa-miR-7158-5p, hsa-miR-5581-5p, hsa-miR-6868-3p, hsa-miR-659-3p, hsa-miR-8066, hsa-miR-92a-3p, hsa-miR-4286, hsa-miR-6832-5p, hsa-miR-6801-3p, hsa-miR-4724-5p, hsa-miR-5706, hsa-miR-891b,
hsa-miR-7853-5p, hsa-miR-4741, hsa-miR-105-5p, hsa-miR-1915-3p, hsa-miR-548ac, hsa-miR-3189-3p, hsa-miR-922, hsa-miR-31-3p, hsa-miR-619-3p, hsa-miR-875-3p, hsa-miR-3679-3p, hsa-miR-6816-5p, hsa-miR-3194-5p, hsa-miR-488-3p, hsa-miR-7846-3p, hsa-miR-2355-5p, hsa-miR-335-5p, hsa-miR-6728-3p, hsa-miR-518a-5p, hsa-miR-33a-5p, hsa-miR-5588-5p, hsa-miR-484, hsa-miR-3689d, hsa-miR-1228-3p, hsa-miR-1299,
hsa-miR-1252-3p, hsa-miR-4675, hsa-miR-186-5p, hsa-miR-139-5p, hsa-miR-6776-5p, hsa-miR-3163, hsa-miR-190a-3p, hsa-miR-1227-3p, hsa-miR-20b-5p, hsa-miR-323a-5p, hsa-miR-7849-3p, hsa-miR-5692a, hsa-miR-211-5p, hsa-miR-6833-3p, hsa-miR-1248, hsa-miR-6830-3p, hsa-miR-646, hsa-miR-218-5p, hsa-miR-6877-3p, hsa-miR-7847-3p, hsa-miR-1-3p, hsa-miR-5011-5p, hsa-miR-1237-3p, hsa-miR-4656, hsa-miR-135a-3p,
hsa-miR-548t-3p, hsa-miR-1247-3p, hsa-miR-218-1-3p, hsa-miR-4793-3p, hsa-miR-548bb-3p, hsa-miR-126-3p, hsa-miR-619-5p, hsa-miR-4307, hsa-miR-151a-5p, hsa-miR-6727-3p, hsa-miR-8082, hsa-miR-519d-3p, hsa-miR-3689e, hsa-miR-1277-5p, hsa-miR-33a-3p, hsa-miR-1303, hsa-miR-8073, hsa-miR-4313, hsa-miR-1976, hsa-miR-519c-3p, hsa-miR-6880-5p, hsa-miR-19a-5p, hsa-miR-375-3p, hsa-miR-101-3p, hsa-miR-5190,
hsa-miR-4519, hsa-miR-6499-3p, hsa-miR-1231, hsa-miR-1227-5p, hsa-miR-519a-3p, hsa-miR-4279, hsa-miR-548v, hsa-miR-4722-3p, hsa-miR-367-3p, hsa-miR-140-3p, hsa-miR-3613-3p, hsa-miR-6758-3p, hsa-miR-4772-3p, hsa-miR-4297, hsa-miR-17-5p, hsa-miR-6755-5p, hsa-miR-378g, hsa-miR-6744-5p, hsa-miR-6838-5p, hsa-miR-4490, hsa-miR-32-5p, hsa-miR-497-3p, hsa-miR-4501, hsa-miR-6892-3p, hsa-miR-4506,
hsa-miR-526b-3p, hsa-miR-6873-5p, hsa-miR-7108-5p, hsa-miR-1184, hsa-miR-6069, hsa-miR-135a-5p, hsa-miR-19b-1-5p, hsa-miR-5584-3p, hsa-miR-6752-3p, hsa-miR-204-5p, hsa-miR-129-5p, hsa-miR-3614-3p, hsa-miR-8058, hsa-miR-106a-5p, hsa-miR-6081, hsa-miR-762, hsa-miR-526b-5p, hsa-miR-4735-3p, hsa-miR-4270, hsa-miR-1913, hsa-miR-4789-3p, hsa-miR-4743-3p, hsa-miR-3134, hsa-miR-6781-3p, hsa-miR-580-3p,
hsa-miR-3655, hsa-miR-3611, hsa-miR-522-3p, hsa-miR-26b-5p, hsa-miR-1262, hsa-miR-511-5p, hsa-miR-766-3p, hsa-miR-4691-3p, hsa-miR-4732-5p, hsa-miR-29b-3p, hsa-miR-363-3p, hsa-miR-507, hsa-miR-4701-3p, hsa-miR-3975, hsa-miR-224-3p, hsa-miR-6774-5p, hsa-miR-3907, hsa-miR-6764-5p, hsa-miR-4530, hsa-miR-6128, hsa-miR-3150b-3p, hsa-miR-6829-5p, hsa-miR-92b-3p, hsa-miR-6792-5p, hsa-miR-3120-3p,
hsa-miR-192-3p, hsa-miR-4288
